# negative regulation of cardiac muscle cell apoptotic process

Organism: Homo sapiens
Source: miEAA, miRPathDB GO Biological process mature

microRNAs (1):
- hsa-miR-6881-5p
